# ribonuclease P RNA binding

Organism: Canis lupus familiaris
Source: Gene Ontology annotations
Aspect: molecular function
Evidence codes: IBA biological aspect of ancestor; IEA electronic annotation

Binding to RNA subunit of ribonuclease P.

Genes annotated directly (2):
- POP5 (POP5 homolog, ribonuclease P/MRP subunit): enables, IEA; IBA
- RPP38 (ribonuclease P/MRP subunit p38): enables, IBA; IEA

Genes annotated directly: enables, IEA (6):
POP1 POP4 POP7 RPP25 RPP30 RPP40

Identifier: GO:0033204
Synonyms: RNase P RNA binding
Parent terms: is a RNA binding
